# B-cell activation

Organism: Homo sapiens
Source: Human Protein Atlas

Genes (11):
BANK1, BLNK, BST2, CXCR5, GAPT, ICOSLG, IGBP1, IKZF3, IL4, MS4A1, SKAP2
